neural crest cell migration
Homo sapiens, Gene Ontology annotations

The characteristic movement of cells from the dorsal ridge of the neural tube to a variety of locations in a vertebrate embryo.

Identifier: GO:0001755
Parent terms: is a mesenchymal cell migration; part of neural crest cell development
Child terms with annotated genes: neural crest cell migration involved in heart formation (1); cardiac neural crest cell migration involved in outflow tract morphogenesis (5); trunk neural crest cell migration (3); neural crest cell migration involved in autonomic nervous system development (7)
Aspect: biological process
Evidence codes: IBA biological aspect of ancestor; IDA direct assay; IEA electronic annotation; IMP mutant phenotype; ISS sequence or structural similarity

Genes annotated directly (12):
- TBX1 (T-box transcription factor 1): involved in, ISS
- GDNF (glial cell derived neurotrophic factor): acts upstream of or within, IDA PMID:15242795
- SOX8 (SRY-box transcription factor 8): involved in, ISS; IEA
- SOX10 (SRY-box transcription factor 10): involved in, IBA; IEA
- NRTN (neurturin): acts upstream of or within, IDA PMID:15242795
- GFAP (glial fibrillary acidic protein): involved in, IDA (part of enteric nervous system development; results in movement of migratory enteric neural crest cell) PMID:26571399
- FN1 (fibronectin 1): involved in, IDA (part of enteric nervous system development; results in movement of migratory enteric neural crest cell) PMID:26571399
- ERBB4 (erb-b2 receptor tyrosine kinase 4): involved in, ISS; IEA
- PHACTR4 (phosphatase and actin regulator 4): involved in, ISS; IBA; IEA
- HTR2B (5-hydroxytryptamine receptor 2B): involved in, ISS; IEA
- SHH (sonic hedgehog signaling molecule): involved in, ISS
- CORO1C (coronin 1C): involved in, IMP PMID:25074804; IBA

Genes annotated directly: involved in, IBA (4):
- NRP1 (neuropilin 1)
- RADIL (Rap associating with DIL domain)
- SEMA3D (semaphorin 3D)
- SEMA3C (semaphorin 3C)

Further genes annotated to more specific terms (9):
NRP2, SEMA3F, EDN1, PHOX2B, PITX2, EDNRA, SEMA3A, FOLR1, CDC42
